# Nail pterygium

Organism: Homo sapiens
Source: Human Phenotype Ontology gene annotations

Inward advance of skin over the nail plate.

Genes with this phenotype in their diseases (3):
- DKC1 (dyskerin pseudouridine synthase 1): dyskeratosis congenita, X-linked (OMIM:305000)
- NHP2 (NHP2 ribonucleoprotein): dyskeratosis congenita, autosomal recessive 1 (OMIM:224230)
- NOP10 (NOP10 ribonucleoprotein): dyskeratosis congenita, autosomal recessive 1 (OMIM:224230)

Identifier: HP:0002165
Synonyms: Pterygium of nails
Parent terms: is a Abnormal nail attachment
